Organism: Homo sapiens
Source: GeneSigDB
Tissue: Breast
Study organism: Human
Platform: Custom cDNA Array
Source paper: PMID 12414654, Table11

Genes (11):
- UNG (uracil DNA glycosylase)
- H4C15 (H4 clustered histone 15)
- TUBA1A (tubulin alpha 1a)
- UTRN (utrophin)
- UBE2C (ubiquitin conjugating enzyme E2 C)
- NAB2 (NGFI-A binding protein 2)
- CCNA2 (cyclin A2)
- PPP1R7 (protein phosphatase 1 regulatory subunit 7)
- CHEK1 (checkpoint kinase 1)
- PLK1 (polo like kinase 1)
- ADCY3 (adenylate cyclase 3)

Signature: Breast_Chuang02_1590DownRegulated
Downregulated by HP-  MEN-  TBH-treated breast cancer cells
